Organism: Caenorhabditis elegans
Source: Alliance of Genome Resources disease annotations
Evidence codes: IEA electronic annotation

Associated genes (1):
- gtf-2H5 (General transcription and DNA repair factor IIH subunit TFB5): implicated via orthology, IEA based on GTF2H5 (Hsa)

Disease: photosensitive trichothiodystrophy 3
A photosensitive trichothiodystrophy that has material basis in homozygous or compound heterozygous mutation in the GTF2H5 gene on chromosome 6q25.3.
Identifier: DOID:0111871
Synonyms: trichothiodystrophy, complementation group A; TTD3; TTDA
Parent terms: is a autosomal recessive disease; is a photosensitive trichothiodystrophy
